# positive regulation of response to endoplasmic reticulum stress (GO:1905898)

Organism: Rattus norvegicus
Source: miEAA, GO Annotations indirect mature

microRNAs (1):
rno-miR-195-5p
